Gene list: Chloasma
Species: Homo sapiens
Database: Harmonizome dataset DisGeNET Gene-Disease Associations
Link: https://www.disgenet.org/browser/0/1/0/C0025218
Set type: disease
Association: gene-disease associations curated from genetic association studies
Measurement: genetic association by data aggregation from genome-wide association and other genetic association studies

Genes (25):
ALDH2, ARG2, CFTR, DNMT1, EGF, ISYNA1, MC1R, MITF, MLANA, NAT10, NOS2, PDZK1, PGR, POMC, PTPRU, REG1A, SEC14L2, SFRP2, SFXN1, SLC25A3, SLC26A3, TYR, VEGFA, WIF1, WNT1
